# PAX9 (paired box 9)

Organism: Homo sapiens
Source: ChEA3, ARCHS4 co-expression library
Content: the 300 genes whose expression follows the factor's most closely across public RNA-seq samples

Co-expressed genes (300):
PAX1, SPINK7, KRT78, KRT4, PPL, FAM25A, CALML3, SCEL, FOXN1, KRT13, PRSS16, RHCG, CRNN, TGM3, TMPRSS11E, KLK13, GBP6, CSTA, TGM1, CELSR1, TRIM29, TMPRSS11B, TMPRSS11D, EHF, NHSL3,
PLEKHS1, WFDC2, AQP3, MAL2, KLF5, SPRR3, SERPINB13, CDS1, RAB25, ASB17, TSPAN1, CAPN14, SCNN1A, FATE1, ADH7, TMPRSS11A, EVPL, SPINK5, CD164L2, GRHL3, LY6D, TP53TG3C, MUC21, GRHL2, CCL25,
CCDC17, WDR38, LRRC46, SOX30, FAM216B, SLPI, PADI1, GAS2L2, EPS8L1, CCDC78, FOXJ1, CCDC33, CYSRT1, TTC9, MUC20, ANXA8, CDC42BPG, SLC44A4, SPATA18, CDHR3, CXCL17, ATP2C2, BPIFA2, SNTN, CFAP73,
A2ML1, UBXN10, DNAI2, EPN3, SPRR2A, CLXN, GJB5, ATP12A, BPIFB1, TEKT1, ANKRD20A10P, ANXA8L1, DUOXA1, RSPH1, LDLRAD1, SPAG6, DUOX1, TBATA, ZNF750, CFAP45, ESRP1, MS4A8, FXYD3, CYP4B1, CFAP157,
KRT19, SYNM, ELF3, EYA2, ZMYND10, NET1, CNFN, MSMB, CAPSL, DNAI1, RIPK4, PITX1, PKP3, TMEM190, SAXO2, LRRC71, CCDC190, DSG3, PERP, IRF6, ESRP2, SEMA4B, SACK1H, CIBAR2, CDH3,
PRB1, SERPINB11, SERPINB3, TJP3, DCDC2B, DTHD1, PRH2, NCCRP1, ALDH3B1, S100P, TP63, TUBA4B, CDH1, PRB2, ANKRD66, STOML3, BAIAP2L1, CDH26, ALDH3A1, NECTIN1, CFAP100, ZNF664, PRSS22, GJB2, TPPP3,
SCNN1B, CYP2F1, ODAD1, MAPK15, MALL, JAG2, FOXA1, JPT2, JUP, DNAH3, CFAP65, LRRC23, B3GNT3, LRRC10B, SPRR1A, SEMA3F, ARMC3, AMY1A, SCGB3A1, MAP3K19, PROM2, RARG, LMOD1, MUC4, CAPS,
ECM1, CLIC6, MPZL2, SPINT1, ALS2CL, CFAP43, DNAH10, ADGRF1, APOBEC4, ROPN1L, LMO7, GOLGA2P7, RSPH4A, DRC1, PRR4, CFAP70, NWD1, CIMAP3, LYPD3, GPR87, CCDC146, CLCA2, BICDL2, MAL, CDC50B,
S100A16, GJB3, GPRC5A, CMTM4, MYO5B, CFAP126, BPIFA1, CROCC2, CST5, LOC102723475, SLURP1, IL20RB, AQP5, TUBB4B, FUT3, PRH1, PRB4, GIPC1, VWA3B, SERINC2, TMPRSS4, MUC1, SMR3B, PLEKHG7, ST14,
SPRR2D, MUC22, FZD6, DNAAF3, ALDH3B2, EMP1, PKP1, SCGB1A1, MUC5AC, ZBTB7C, DNAH5, WNT9A, DNAH12, F11R, ST6GALNAC1, ALDH1A3, CTNND1, SPEF1, NECTIN4, CAPN2, GALNT3, KRT15, PRR15, PTPRU, PRB3,
ALOX15, ZNF877P, FGFBP1, DNAH2, VSIG10L, NIBAN2, DNAH9, DNAAF1, EPS8L2, ZBBX, CYB561, CLCA4, BAIAP2, MUC16, LRP11, S100A11, RNF39, RHOD, CAPN1, KREMEN2, VWA3A, KIAA1217, SREBF1, FER1L6, TMC4,
DRC3, CRACDL, HCG22, PLXNB2, GJB4, CHST9, RBBP8NL, ECT2L, NUP188, MORN5, MST1R, CNGA4, PTPRF, CD9, IL36A, STEAP3, CAST, TRIM16, ARHGEF5, KIAA1671, IQANK1, SH2D4A, VANGL1, CLDN7, FMO2
